Organism: Canis lupus familiaris
Source: Gene Ontology annotations
Aspect: biological process
Evidence codes: IEA electronic annotation

Genes annotated directly: involved in, IEA (4):
- THRAP3 (thyroid hormone receptor associated protein 3)
- CLOCK (clock circadian regulator)
- BMAL1 (basic helix-loop-helix ARNT like 1)
- BMAL2 (basic helix-loop-helix ARNT like 2)

Further genes annotated to more specific terms (2):
- GHRL (ghrelin and obestatin prepropeptide)
- NLGN1 (neuroligin 1)

GO term: positive regulation of circadian rhythm
Any process that activates or increases the frequency, rate or extent of a circadian rhythm behavior.
Identifier: GO:0042753
Synonyms: up regulation of circadian rhythm; up-regulation of circadian rhythm; upregulation of circadian rhythm
Parent terms: is a regulation of circadian rhythm; is a positive regulation of biological process
Regulates: positively regulates circadian rhythm
Child terms with annotated genes: positive regulation of circadian sleep/wake cycle, wakefulness (1); positive regulation of circadian sleep/wake cycle, sleep (1)
